# mammographic breast density

Organism: Homo sapiens
Source: Harmonizome dataset GAD Gene-Disease Associations
Set type: disease
Association: gene-disease associations curated from genetic association studies
Measurement: genetic association by data aggregation from genome-wide association and other genetic association studies

disease cluster belonging to disease group other (Genetic Association Database)

Genes (8):
UGT1A1, SULT1A1, UGT2B4, UGT2B7, UGT2B15, SULT1E1, UGT2B17, UGT1A3
